# Secretory Cell Lung Human

Organism: Homo sapiens
Source: Enrichr library CellMarker 2024
Set type: marker genes of a cell type
Resource: http://bio-bigdata.hrbmu.edu.cn/CellMarker/

Genes (80):
AMOTL2, ANPEP, ANTXR1, BPIFA1, C3, CA13, CAPN13, CD74, CEACAM6, CFB, CFH, CILP, CP, CPD, CREB3L1, CTSC, CX3CL1, CXCL1, CXCL2, CXCL6, CXCL8, CYFIP2, DTX4, FNDC3B, GABRP,
GNAO1, HLA-A, HLA-DMA, HLA-DMB, HLA-DPA1, HLA-DQA1, HLA-DQA2, HLA-DRA, HLA-DRB1, HLA-DRB5, HP, IFITM1, IFITM3, IL1R1, KNCN, LGALS9, LYPD2, MSMB, MUC4, MUC5AC, MUC5B, NCCRP1, PDZK1IP1, PGLYRP4, PI3,
PIGR, PITX2, PLAAT4, PLK2, PODXL, PPP1R16B, PRR5L, PRSS23, RARRES1, SCGB1A1, SCGB3A1, SCGB3A2, SELENOM, SERPINA3, SERPINB7, SFTPB, SLC26A2, SLC34A2, SLC4A4, SLC6A14, SLPI, STEAP4, TFF3, TGM2, TMEM45A,
UBD, VGLL1, VMO1, XBP1, ZG16B
